Gene set: regulation of protein localization to nucleolus
Species: Homo sapiens
Database: Harmonizome dataset GO Biological Process Annotations 2023
Link: http://amigo.geneontology.org/amigo/term/GO_1904749
Set type: biological process
Association: gene-biological process associations from curated gene annotations
Measurement: association by literature curation

Genes (8):
TERT NVL BYSL POLR1A PINX1 MCRS1 NMD3 GLUL
